ZNF517 (zinc finger protein 517)
Homo sapiens, ChEA3, ARCHS4 co-expression library

Content: the 300 genes whose expression follows the factor's most closely across public RNA-seq samples

Co-expressed genes (300):
CBX1P1, TCF23, SPIRE2, TRIM73, ZNF471, TMEM105, POLN, ADGRD2, KIR3DX1, RHBG, RNFT2, NOS1, TMEM266, RPL32P33, MRLN, EFCAB3, PKD1L2, CATSPERG, OR7D2, PPP5D1P, TSLIG3C, RILPL1, ZNF385C, ZNF713, ZNF774,
NPFFR1, HCAR1, KCTD19, FAM228B, MOGAT3, BCAS4, CCDC38, PDE11A, GTF2IRD2, AP4S1, MORN3, TFAP4, FN3K, ZNF500, GTF2IP7, DRAXIN, HSD11B1L, IZUMO2, CABP4, OLA1P3, ZBTB8B, FAM227A, ZNF793, INSL6, FOXL2NB,
CA5A, C5AR2, SLFN12L, AMD1P4, CLCN2, NXNL2, TLCD2, CLN3, SLC52A1, ZC4H2, PROSER3, TMEM213, CFAP92, RPS6KL1, STOML1, LINC02210, CPAMD8, WTIP, ACER1, SH2D6, SPATA6L, FER1L5, ZNF716, ZNF20, ASPSCR1,
PCDHGA6, WDR59, ZNF785, FADS6, PCDHA9, ATP1A4, CCDC57, SLC27A1, VWCE, ZNF396, TTC3, USHBP1, NICN1, PATE4, BTF3, TLCD3B, L3MBTL1, TBC1D24, CEACAM22P, KIF6, HYKK, CARD14, FAM221A, ACBD7, LRRC74B,
SERBP1, TSPAN10, SLC14A2, CYP27C1, PDE4C, ASB18, CEACAM19, FBXL20, TRPV3, ABCA9, PRR19, CPT1C, SLC22A25, ASPA, MRPS17P1, STMND1, KCNJ5, HNRNPK, GALR1, ZNF99, ZNF556, IDO2, PLCXD1, CATSPERB, ZNF8,
FBXW10, TCAF2, PLEKHD1, PLIN5, PCDH11Y, FBXO48, GSDMA, UNGP1, ZNF568, ANKS4B, STPG1, PCDHGA8, NPAP1, OTUD6A, PDCD6IPP2, RDH13, WFDC1, PCBD2, IPO5P1, MPV17L, NOS2P3, CFAP221, ZNF665, CBFA2T2, MAP3K15,
ZNF891, ZNF70, GTF2IRD1, DISP2, NYAP2, ZNF674, VENTX, TPH2, SH2D3A, ACP7, FAM219B, PXMP4, ACOT11, IQCF3, NCMAP, TMC2, STRC, GFOD2, ANKLE1, WDR1, SULT1C5P, ELOCP33, ZBTB3, XPNPEP3, RBM22P2,
SLC26A8, ZNF969P, TRMT9B, CEP112, STKLD1, ZNF321P, EPPIN, PDZD7, PLA2G4C, ZNF490, GIPR, KRTAP9-6, NMNAT1, LHFPL5, KCNJ14, LASP1NB, ANKS3, ZNF707, COL27A1, PAAF1, IZUMO1, ANKRD20A19P, ATP8B3, GLB1L3, ZNF382,
SFXN5, FAM3A, SFXN2, HMGB1P8, ZNF37BP, GYG2P1, LY6G5B, F2RL3, KLC3, PNLIPP1, OPA3, LPO, QPCTL, ZNF850, TRPV1, CROCCP3, PINLYP, GSTO2, BPIFB2, SCN11A, MYL10, DENND2A, SLC27A5, LRRC36, TRAPPC12,
AARD, ACOXL, RDH16, WDR73, POGZ, TCEANC2, ICA1L, FAAP24, MYT1L, NUGGC, TERB1, SHISAL2A, ACTG1P9, INGX, CATIP, ARSG, PLEKHH3, POU5F2, CCDC200, CHAF1B, SUZ12P1, RPP14, KCNV1, PCDHA10, TMC7,
BSND, TAS2R4, ZFP14, DZANK1, IQANK1, MCF2L2, ACTR2, MAS1, ZBTB8A, KCNC4, LRRD1, CYP46A1, FCSK, MTPN, DHFR2, TLL2, TPM4, RNF222, BNIP3P28, ZDHHC24, CA6, CEP89, WDR93, TSPYL3, OPRD1,
PCDHGA1, COX18, CDH18, HRH4, GDPD1, EFCAB6, ZNF662, CYB5R5, SLC36A2, CCDC122, DMC1, GABPB2, CSPG4P12, CHRM5, DNAJC18, SPDYE16, HDAC1, TAF1L, KIAA2012, MOCS3, TPTE2P2, PSPN, TMEM78, SNX15, DELEC1
